Set: GOCC_U2_TYPE_CATALYTIC_STEP_2_SPLICEOSOME
Species: Mus musculus
Database: MSigDB 2026.2.Mm, GO cellular component
Description: U2-type catalytic step 2 spliceosome
Exact source: GO:0071007

Members (45):
- Aqr (aquarius)
- Bcas2 (BCAS2 pre-mRNA processing factor)
- Bud31 (BUD31 homolog)
- Cactin (cactin, spliceosome C complex subunit)
- Casc3 (exon junction complex subunit)
- Cdc40 (cell division cycle 40)
- Cdc5l (cell division cycle 5-like)
- Cdc5lrt8 (cell division cycle 5 like, retrotransposed 8)
- Cdc5lrt9 (cell division cycle 5 like, retrotransposed 9)
- Crnkl1 (crooked neck pre-mRNA splicing factor 1)
- Cwc15 (CWC15 spliceosome-associated protein)
- Cwc22 (CWC22 spliceosome-associated protein)
- Cwc22rt3 (CWC22 spliceosome-associated protein, retrotransposed 3)
- Dhx8 (DEAH-box helicase 8)
- Eftud2 (elongation factor Tu GTP binding domain containing 2)
- Eif4a3 (eukaryotic translation initiation factor 4A3)
- Eif4a3l1 (eukaryotic translation initiation factor 4A3 like 1)
- Eif4a3l2 (eukaryotic translation initiation factor 4A3 like 2)
- Fam32a (family with sequence similarity 32, member A)
- Magoh (mago homolog, exon junction complex core component)
- Nkap (NFKB activating protein)
- Plrg1 (pleiotropic regulator 1)
- Ppie (peptidylprolyl isomerase E (cyclophilin E))
- Ppil1 (peptidylprolyl isomerase (cyclophilin)-like 1)
- Prkrip1 (Prkr interacting protein 1 (IL11 inducible))
- Prpf19 (pre-mRNA processing factor 19)
- Prpf8 (pre-mRNA processing factor 8)
- Rbm22 (RNA binding motif protein 22)
- Rbm8a (RNA binding motif protein 8a)
- Slu7 (SLU7 splicing factor homolog (S. cerevisiae))
- Snrnp200 (small nuclear ribonucleoprotein 200 (U5))
- Snrnp40 (small nuclear ribonucleoprotein 40 (U5))
- Snrpa1 (small nuclear ribonucleoprotein polypeptide A')
- Snrpb (small nuclear ribonucleoprotein B)
- Snrpb2 (U2 small nuclear ribonucleoprotein B)
- Snrpd1 (small nuclear ribonucleoprotein D1)
- Snrpd2 (small nuclear ribonucleoprotein D2)
- Snrpd3 (small nuclear ribonucleoprotein D3)
- Snrpe (small nuclear ribonucleoprotein E)
- Snrpf (small nuclear ribonucleoprotein polypeptide F)
- Snrpg (small nuclear ribonucleoprotein polypeptide G)
- Snw1 (SNW domain containing 1)
- Srrm2 (serine/arginine repetitive matrix 2)
- Syf2 (SYF2 homolog, RNA splicing factor (S. cerevisiae))
- Xab2 (XPA binding protein 2)
